Colon (part 3 of 6)
Homo sapiens, Enrichr library Jensen TISSUES

Set type: genes or proteins expressed in a tissue or cell type
Resource: http://tissues.jensenlab.org/

Genes, continued:
DDR2, D6RHG8, STIL, SCMH1, HEXB, SAMD13, EHD2, SLITRK6, SURF4, FAHD2B, DEFA1B, NSUN2, HPGD, DMBX1, PYCR3, HEYL, MINDY1, SMARCA1, MDM4, HSD17B8, MSH4, P3H2, BCLAF1, AP3S2, SNAI2,
GNPDA2, SLFN5, PAQR6, TCN1, TICAM2, KCTD15, CELA3A, ESRRG, XKR9, HEATR5B, WFS1, CD96, UCN, SH2D7, NVL, ZNF384, RENBP, ZDHHC7, BECN1, SETD2, MLL4, ENO4, CARMIL2, ICOSLG, H2BC12,
BAZ1A, C1RL, POLRMT, ARHGAP11B, GNPTG, SEC24B, SLFN14, HIC2, CFLAR, PXDN, HSFX2, DGKZ, CEP350, FNBP1L, ZNF474, SPG11, AKR1E2, CBLB, TMEM183A, RDX, DZIP1L, PSAP, SERINC4, MCMBP, LTBP3,
MAPKAPK3, PAGR1, DDA1, SACK1C, MIEF1, STX5, SLC30A10, ZNF496, HPCAL4, MTMR8, SFRP2, SELENOW, ARPC1A, DBP, NIBAN3, CCDC182, VPS26B, ZNF547, PRPSAP1, GRIA2, GIMAP8, ZNF561, UFL1, ERCC8, LARS2,
TIFA, LINC01555, SOD1, KRT75, PIK3AP1, TMEM88, HOXB2, DRAXIN, STX3, AMFR, ZNF567, H1-4, GADD45B, DDX39A, SH3RF2, PCDH12, GALNT10, ALOX12B, FOXA1, HSD17B14, SLC68A1, CDK2, MDGA1, EVC, MKNK1,
SNU13, GABARAPL3, SLC22A14, NPHS2, FLRT2, NCR3LG1, IQGAP3, IPO4, Q9H3C3, ITGAD, LRRC74A, FAM153B, PGM1, MAPK8IP1, LL0XNC01-19D8, COLGALT2, LRRC37A, CHRM3, TMC7, TJP3, TRA2A, CBFA2T3, IRS2, SLC41A3, MOSPD3,
CYP2W1, GPX7, EPB41L4B, COXFA4L3, ALG5, HK3, ABHD6, SOD3, LY6S-AS1, GPATCH2L, BRCA1, CHD1, TOMM40, TRIM32, MT3, NIN, PIWIL1, ERF, ZBTB22, PAK4, USPL1, ZNF281, PNMA2, CDC20B, SDR39U1,
PRSS36, IFT43, TGIF1, OXGR1, DNAJB5, TBX15, DHH, FBXO43, DPM3, HIGD1B, METTL9, STRC, RHBDF2, FHIP2A, CCDC142, CYGB, LCAT, YAP1, VPREB1, SNX29, GLCCI1, MTFR1, SCNN1B, NHLRC2, PDYN,
SKIC8, ATP1B4, DSTN, NT5M, FANCM, FOXO1, CENPV, GJC1, SCFD2, KIF14, EHMT1, CCDC18, DNAH17, TMT1B, TTYH1, NKIRAS1, SH3BP2, PSMB10, PAM, H2AC17, C11orf52, ZCCHC9, CACNB1, DEFB114, GJD4,
EVA1A, THTPA, RPP21, HMBOX1, GRIK1, TMEM114, NISCH, CHKA, CBARP, TLCD4, CTAGE1, RNGTT, GART, SAPCD2, MON1B, TESK2, YME1L1, BOD1, HP1BP3, B2M, DCAF12L2, KANSL1, OCIAD2, TFG, ZNF276,
SUSD4, SYPL2, HEXIM1, DLX2, TM6SF1, CD48, IPPK, INA, TAFAZZIN, LYPLA2, LSM1, C1orf105, PCMT1, TMEM8B, SLC35E1, VSIG8, FKBP9, SCTR, TXNDC8, TTC1, BCL10, PUS7L, CAMK1, ZNF341, GAR1,
EREG, VTI1B, ASIC4, KLF15, IL1RAP, TNIP2, DCUN1D5, LGALS3, SERPINI1, CACNA1B, COL28A1, ROR2, CLDN20, EIF2S3B, YES1, KHDRBS3, ZBTB40, LHFPL5, ORAI3, DNAH7, KLF1, CBR1, CNTN6, LSS, SEMA5A,
EVPL, CDK5RAP2, KRTAP2-1, SUDS3, CDHR4, LGALS1, ZNF480, C10orf90, ZDHHC5, ASPH, CALHM2, CDK11A, CLRN3, MYH6, PTAR1, LYSMD4, PADI1, GIPR, EIF3E, CPA2, EPS8L2, CITED4, UHMK1, PIK3CB, SCP2D1,
CENPN, ATPAF2, GNA11, TNK2, YWHAH, RBM33, KLHL8, YIPF3, LEMD3, GPR35, DAXX, BHLHE23, LPAR2, NAV2, RHOT1, TRIM22, NDUFB4, MRPL45, RIMBP2, TTC23, LRRC3B, TAPT1, NXN, TVP23C, THNSL2,
SPRY1, PTGER2, SLC25A47, OR1L3, A6NFM0, MUC1, UTS2, AMMECR1, TBC1D10B, ZCCHC3, PBRM1, COL25A1, RAB30, ZNF560, CSKMT, NDUFV3, FAM120A2P, UGT8, SGCE, SPC25, HOXC10, PPIF, TMEM234, ARHGEF40, DDX59,
PCDHB12, SMC1A, NLRP14, YIPF6, TRMT1, PPP2R5D, PPFIA3, TUBG2, PGA3, SLC10A3, C6orf136, ACAA1, DYNLT5, NSFL1C, TSNAXIP1, JAML, DALRD3, MTERF3, LYZL6, EPHA8, GNLY, CHGA, CSTPP1, PTPN2, NINJ1,
IL17C, SPICE1, CYBRD1, SLC26A3, OR4K1, MYO15A, TAF9B, SLC66A1, ARHGEF37, LZTS3, CCDC174, EIF4A3, PLAU, ZNF296, UQCC5, WDR4, KCTD20, THUMPD2, KCTD1, AGPAT5, HOXD10, PDXP, DONSON, PC, TLE5,
RPUSD3, XAGE3, CTIF, KRT38, FBXL22, NECAB2, QTMAN, LYSET, MRPS26, DCN, RAB27A, PCK1, LRP2, NICOL1, IDI1, SYNJ1, LRRC72, FTL, IGDCC4, TMEM238, BORCS5, MAP2K6, ZNF835, Q6ZRK0, ABT1,
MMP19, ZNF467, ADORA3, CKS1B, PPHLN1, CD34, RPS6KC1, ANXA6, SPOCK3, DHPS, CLEC18A, BEST3, SH3BP1, SERPINB9, SPATA31F1, CPTP, CHAC2, L1TD1, DUOX1, DHRS7B, PCDHB10, CDKL4, CNTN4, CDC42EP2, COL23A1,
PSTPIP2, SMTN, HELZ, TNFRSF10D, ZNF215, STPG3, CRIPTO, CCDC68, WIZ, SEMA3A, TOX3, POLR1B, Q6ZVU4, RBMXL1, C5AR2, NFIB, HLA-B, RAB9B, SP110, UQCR10, MFSD6L, F9, ATP13A2, PDE6D, SCRIB,
MAP3K1, SOX12, NSRP1, TROAP, ACACA, DNM1, DHX35, TMEM144, PRKDC, RTL9, PLXDC1, AARS1, DOC2A, STK3, NUDC, RNASEK, RNASE3, DNAJC3, NIPSNAP2, ATRX, CAPN10, KIF5A, CYB5R1, WNT4, MANBA,
ALS2, ANKRD20A1, PPIL3, MLST8, CRABP2, ABHD17C, RMI2, UROS, FAM153CP, ALDH8A1, FIP1L1, GOLT1A, WDR19, MCHR1, ARGFX, CHST5, USP17L18, KCNMB3, LINC01620, PLD1, CHPF, AHR, BPIFA1, RPL41, FAR1,
CCDC102B, LOXHD1, TNIK, PPP1R27, COPB1, DUSP10, NAALADL1, RSBN1, ANKS1A, EML5, MGME1, L3HYPDH, ABI3, PDE1C, IL7, PTPRQ, ZNF18, SLC7A4, TRIM67, A8MZ04, THEMIS2, SCAND1, EDC3, XPNPEP3, PHB2,
ELK1, STIM2, MYO1G, TMEM59L, ELAC2, MFSD12, ALG8, PLG, MRPS24, EPPK1, MMUT, SLC27A2, MEGF11, SREBF1, IGSF9, NDUFB10, PDCD11, MYRIP, FIG4, ZNF19, HDGF, FAM199X, ZNF275, TIRAP, LST1,
CD5L, IMPDH2, EEF2K, CCDC92, STOML1, ATP1A3, CNKSR1, STK25, OR8S1, LCK, H7C1X1, WIPI1, SYNJ2, PAPOLG, VAMP7, ABHD8, RO60, BRMS1L, C9IZ59, RCHY1, VCX2, PSG11, DDX5, SLC15A5, MTSS1,
RGMA, TMEM256, SERPINI2, ZNF485, B8ZZY5, FAM20A, PIAS4, RBM48, ADSS2, ZNF770, SRP9, TMEM41A, CYP7A1, EVC2, SIX6, FLVCR2, SCUBE2, TMEM220, BRAT1, IPMK, SLC33A2, B9D2, METTL15, CD151, FBXO10,
FAM32A, TMEM51, POLA1, MYBL1, DAZ4, MPP1, ZMAT3, SDF2L1, WDR49, NCKAP5, EPYC, DOCK4, RNF207, MSLN, NBPF11, RHOBTB1, ARHGDIG, RAB32, GARIN5A, FBLIM1, EEF1A1, SOWAHA, PITX2, NOS3, APOA1,
TEK, CRNKL1, USP47, PHLPP1, PRPS2, SRPK3, CIP2A, MT1E, NATD1, ABHD16B, TFF1, PSD3, ZNF43, SIDT1, CCDC158, UCN3, WFIKKN2, CYBA, UNC119B, GTF2F2, THAP6, B3GALT2, POLR1A, KDM2B, DACT2,
UGP2, PCDHB11, WBP11, G6PC1, LRRC49, PA2G4, AGPS, OAF, COLEC10, PCBP4, NMRK2, GPX4, RUNX1, SRFBP1, SOCS7, H3C11, PLVAP, CYB561D1, DOCK2, C8orf58, ULK3, CDK13, GRSF1, RASSF8, TM7SF2,
ARHGAP4, TEX56P, FXYD6, PPP1R2, TBC1D3, LYAR, ADCY8, GOLGA8N, CCDC134, NPHP4, PLD2, SOAT2, LRRC69, GPATCH2, ATG2A, MYO18B, AASDH, GLUL, MCM5, CCDC88A, FSIP2, FANCL, NCOA7, PSMA7, CUEDC2,
FREM1, PRKX, WDR48, MAT2A, AKR1A1, COL19A1, EPG5, TEX264, RHOV, RPS24, KRT6B, P2RY12, NDUFAF1, KLK10, C2orf68, ATP6V1C2, PARP12, TTC39C, KLHL28, R3HDM2, MED4, TBCK, ATP6V1E1, TNFSF11, HDGFL2,
UNC13B, EIF4EBP3, IP6K1, CIMAP3, RBM12, C14orf180, VWA5A, CRCP, LACTB2, GNG12, KLHL22, LHX6, WARS1, UBQLN1, CXCL17, SUPT16H, RABAC1, RANBP3L, VPS29, RBBP8, S100G, CNTN1, MDK, VKORC1L1, MAN2B1,
NFE2L1, S100A6, C1R, SLC35A4, DAB2IP, OR2T11, TMCO4, ASPDH, FNDC11, NUDT16, RASGRP3, ARSL, ZNF654, SULT1C2, VIL1, PALS1, MYCBP2, GBA1, C10orf71, LEFTY1, SCGB1D2, CCDC24, SMARCE1, BAX, WDR59,
DAZ2, GNG11, NEB, SLC27A1, POFUT3, DRC4, ICAM1, IRX5, DNASE1, MAP4K3, GSTT1, ASRGL1, PLEC, PGGHG, KPLCE, KRAS, PDP1, AANAT, MEIS2, DECR1, MIF, PSMA1, ALKBH3, BID, MCM10,
ACAD9, NDRG3, ACE2, KRT10-AS1, PHF13, GDF5, RCAN2, CCL5, ARMH1, SNRPF, ZNF706, KCNA5, B5MC12, NT5DC3, HAUS4, PIWIL3, EFNA4, MELK, BRD3, SEL1L, RAB4BP, OSBPL9, LIPJ, KNL1, NIPA1,
SH3PXD2B, H2AZ2, ROPN1B, HIVEP2, LINC01556, GPAA1, HMOX1, CTTNBP2NL, FTH1, IRF7, SRRM2, PRDX5, F5H697, GUCA2A, TTC4, LDB2, UCKL1, PAFAH1B3, ZMAT1, CASP3, E7EMW9, PRKAG1, SPATA25, KANK4, KLRK1,
AASDHPPT, PHIP, MMP2, CALHM1, WNT7B, LTN1, CACHD1, ARHGEF10L, NDUFAF5, MRPS27, SLIT1, TSACC, ZFP1, MTARC1, MEAF6, MED6, ASH1L, MRGPRD, CBR4, H2BW2, C11orf24, BLTP3A, LGI1, DCAF1, TCHP,
MTARC2, INKA2, BBS9, TMEM254, OR2AK2, DPPA5, EFCAB10, PIP5K1A, PCDHB5, FBXO44, CNPY3, ARL3, RASGRP1, SMC3, ARIH1, COPS6, CA11, IGSF6, FXYD5, GTF2E1, TMEM221, RAB14, KRT76, TUBB6, Q9P1D0,
OXNAD1, URM1, YTHDF1, ISM1, CLPSL2, NTMT1, MAGEB6, CFAP276, TCTN2, SOX18, SELENOI, CRB1, GSTO2, FRAT2, ZNF875, MBOAT1, PXDC1, TIMM8A, PACSIN1, KMT2A, FAM135B, TMX1, FGF5, SPAG8, TAP1,
ZNF662, CDS1, PRR7, PTCHD4, FAM53B, CCDC198, BATF3, CBLN4, CLHC1, EPC1, FAM27B, HOMER2, PDSS2, GPR15LG, CTDSPL, MCF2, CXCL14, ZNF526, DHODH, MTMR14, ZEB1, PSMC3IP, MYC, SPTY2D1, MED26,
GRK5, CEP89, PTER, MPP2, ACAD11, STX10, STAG1, SH3BGRL, B4GALNT4, CYB5R3, MTM1, KDM1B, UBE2S, TRMT1L, ZFP82, WBP2, GAGE2A, SH2B3, VPS16, DROSHA, RXRB, KCNE5, DAPK1, DTL, TAB3,
GPR179, NDUFA3, FOXRED1, HLCS, SLC66A3, KCNK16, TCEAL2, SLC26A7, KLKB1, RPP38-DT, ZDHHC13, FBXO38, ANO8, DYDC1, CXCR1, SPINK8, ZNF572, RB1CC1, UFM1, RGS3, CFAP206, BABAM1, ANKRD50, NUP210L, NAIP,
CCNYL1, TMEM255A, ANKRD34B, ZNF610, FAAH2, PRKCD, WHR1, MPC2, GOLGA5, PIM2, C22orf23, ATAD2, SPG7, ATP12A, RSPH10B2, SLC35A1, GPR101, HACD3, RRN3, AP1G2, ADM, SYNDIG1, NDP, FUT4, STARD13,
TRIM45, PNRC2, HBG1, NTPCR, CTH, CLIC4, TBX20, S100A12, ANKRD24, SUV39H1, CCDC89, LPL, PPIP5K2, ATF6B, AGFG1, ADAMTS1, CMC1, ZCCHC14, FLAD1, CDC7, GPR108, SYK, NME9, NOL4L, KPRP,
CHMP3, FAIM, PLA2G5, LRAT, ZNF837, INE1, PZP, ZNF26, P2RX4, HADH, PABPC5, RPRD2, AP5S1, SP9, TNFSF12, GAB1, BPIFB6, PDE2A, DRC7, NAA40, ADRA2A, PJA2, PCDH11Y, METTL3, H1-5,
ZC3H6, KRT3, SSC4D, GPA33, HARS1, PYGO2, NOTCH2NLA, DCAF12L1, EGLN1, OLFM3, ATPSCKMT, NUP205, TEDC2, KATNB1, CEACAM7, RCC2, PMVK, TMEM100, BORA, IL33, HOXC11, SMNDC1, KLF4, CDK6, ENPP2,
BNIP3L, TNNI1, HCK, HMGN1, COX7C, ADAM17, TAT, FRA10AC1, SPINK13, PCSK1, SLC17A4, NXPH1, GINM1, TMEM150C, BIN2, RAB34, LTBR, C1QTNF3, RPS4Y1, TRIM15, XPO6, RAN, CALD1, KCNK9, LHFPL4,
PLXND1, APOB, PTPN22, PFDN6, TSC2, PSD, ERP27, MPV17, HSD17B13, CLCN5, FCGR1A, ZBTB5, TUBA1B, DUS4L, MSANTD2, PCSK1N, ROCK2, PROK2, HLA-DMA, ZDHHC19, SLX4, GAL3ST4, PCDHB1, SLC28A1, MSANTD3-TMEFF1,
ZNF559, NUP42, EP300, ZNF282, RGS14, AIP, ZNF471, LGALS8, RPS15A, ACER1, NR2C2AP, POLR1C, TMEM236, TP53I3, ADORA2A, TBC1D10C, TLE3, RAB28, CSF3R, GLYCTK, AMPD1, SGSH, PHACTR1, BCL6, ALG1L1P,
FBXL20, RPS26, ALAD, GTF3C2, ILDR2, TATDN1, C1S, AK1, KRT81, NOP53, RPL31, ATG16L2, B3GALT4, ECI1, GMPPA, RNF141, FBXL15, GPR61, ZNF92, LETM1, TNK1, PPP2R5A, PEX3, ATP10B, RB1,
ALCAM, AKIRIN2, IL17RA, ARHGAP18, CA1, GNL1, RGS9BP, GCKR, LIMK2, SLC6A17, CTNND2, CNTN3, SF3A3, RFC3, CCL2, ZNF395, GNA13, CNIH4, ZC2HC1B, MGAT4C, LINC01560, ARMCX2, CYB5R2, TICRR, DCLRE1A,
ZNF780B, CDH2, TALDO1, FCGBP, DCUN1D4, NFYA, ABHD15, MMP23B, SCGB2A1, ACAA2, IRF9, NGFR, ZNF132, TIGAR, LRATD1, RAET1E, PRKAA2, GLS, KRT20, KIRREL2, METTL17, OLFM4, RNFT1, VARS1, SPARCL1,
MDM2, PKIA, CDC45, CR1, MELTF, WRNIP1, XRN1, CEACAM8, TBCCD1, TFE3, ARPC5L, GSAP, MSH3, HMGCLL1, AP2A2, STK35, SLC25A38, MSX1, WNT2, CLEC12A, RPL36AL, IQCK, RIDA, ABCB5, SLC25A15,
GCDH, SLC6A8, MEIOB, CEP170B, RAB39B, PKIG, REC114, RPAP3, ARL14, ZNF787, SPIN2A, CCDC102A, RASSF2, ZP4, ANKRD37, SAP130, MAPK13, NARF, AIMP2, RBM41, RBM19, WNT11, DNAH9, MS4A18, PIGH,
HIKESHI, GLP2R, SNRPN, NHP2, CAMK1G, CYRIA, DEPDC7, ANKDD1B, TPBG, FAM133A, EPN3, FRAT1, GALC, CD33, TIA1, TRPM6, OBSCN, ATG4D, POLN, TIPE1, NUDT22, ST8SIA2, SIGLEC1, HIBADH, SLC22A12,
TECPR1, PAK3, STAT1, KIF5B, CFAP410, STRN, PSMB9, FGD6, PRXL2B, OR51G1, IL23R, EIF4B, CEACAM16, SLC30A8, TXNL1, TRIML2, TMED5, ARPP19, PLEKHG4B, F12, PRAC1, PPBP, SEPTIN4, MTFMT, KLHL32,
OR51J1, SLC13A2, ANKRD18B, CHIA, CDCP2, TGFA, SH3BP5, MYBPC2, RPL32, SLC22A23, TOP2A, SENP2, ARHGAP29, PIP5K1C, POLD3, TAC4, SOS2, ARHGAP21, ZNF593, FBXO45, CD55, PANK2, YBX1, GALNTL5, HAO1,
SF3B6, NPSR1, PGM3, SLC16A1, ENTREP3, ZNF41, AGRP, TONSL, ACOT11, ARHGAP32, CYP39A1, PNPLA5, TRPC1, PLA2G4E, ZNF516, ALOX12, C2orf42, PDHB, COA5, DNAJC28, REG4, LINC01545, ATAD1, ARF4, MYCBPAP,
KLHDC1, MFRP, MYL3, ING5, WBP4, RPAIN, MAP3K19, FAM24B, JAKMIP3, TUBA1A, FRS3, GYS2, GP6, SLC7A2, HPGDS, COL6A6, ALDOA, ULK1, ABCC3, GRIN2D, TNFSF9, RMDN2, CCDC157, RGS10, CTU1,
ZNF428, TNFRSF10B, CCN1, RASD2, SRR, PAX2, PRR23E, GRAMD2B, SLC19A3, NSD2, OSCP1, BEND7, THBS3, DLL3, SIGLECL1, ODAD3, CRISPLD2, ATG101, SSPN, AGAP5, CLPX, PON3, CNRIP1, TEAD3, IGSF22,
HSD17B3, NSUN6, GPN2, TMOD2, RPL6, RRBP1, SPATA45, CHRNB3, RPSA, H0Y6Q5, THRA, SYT1, ATP1B2, ZSCAN30, VIRMA, BPNT2, CATSPERT, SPMIP10, CUL9, NOPCHAP1, STAP2, LMBRD2, CYRIB, ZC3H7B, BEST1,
BSG, SERF1B, STK39, PDCD2, OR7A5, PCSK6, SP2, STAT5B, USF2, LUZP1, TPP1, ANGPTL4, SRSF10, KCNK10, SRCIN1, TMTC1, BOLA3, TMEM39A, ATP13A4, GLYATL3, CDK12, ITGB8, IFT70B, SIRPD, MOXD1,
IL17RD, SYT16, RUFY4, ERN1, HLA-A, CT45A1, GAMT, PDGFRL, PSAPL1, IFT38, ANKRD33, DMGDH, MRE11, CD36, NAT2, TYK2, SLC19A4P, DZANK1, MRGPRX2, HTR1F, YIPF5, VAMP8, FANCE, BHMT2, MNAT1,
RPLP0, TUBA8, GSDMA, MAP7D3, ZNF772, PGAP2, GAS2, PRRT1, NFATC3, IGSF10, MMP15, A8MW02, H4C14, LARP4, TATDN2, RPS4Y2, EXTL2, POLR3F, NBAS, KLHL42, DCAF12, ZNF280D, FOXN2, ANKRD49, LRCH2,
HOXA3, SETD1B, SFTPC, RGS12, CDK3, C6orf62, USP6NL, ALDH3B2, SON, CPLANE2, C19orf81, NKIRAS2, GRK2, SMAD7, FSAF1, CCT5, ERC2, MAP2K7, LIPG, COX6A1, PMAIP1, TACC3, SCN4B, JADE1, ZNF331,
SDC2, HMGB2, GAREM2, TREML4, NIP7, TEKT5, RPS7, TXNRD1, PDZD11, JAKMIP2, SMC2, MYO1E, TMC8, TMEM117, LOC100653515, CACNG3, F8WD29, SUMO3, SCARA3, VNN2, ECI2, PHGDH, MZT2B, RDH13, TADA2A,
GCH1, TNNI3K, HSBP1L1, RBP5, MDC1, TIMM23B, PTPRN2, EIF4A1, BSN, SLURP1, IL21R, JMY, CPNE8, FOXN3, PDE10A, DDHD1, NT5C1A, CD320, LRRFIP2, DNPH1, GLOD4, PPP6R3, MTNAP1, AVPR1B, DNAI4,
SEH1L, HSF4, RCAN1, NRG4, ARL14EP, RASSF5, OGFR, UBASH3B, SIDT2, PHLDA3, TSLIG3C, NSMAF, DLG4, GPR107, MADCAM1, SYNRG, RRP7A, SLC26A8, PDCD5, PGCKA1, TSFM, RIPK3, LYL1, CRH, CHRDL2,
DRD2, NCOA4, LRRTM2, DNAJC10, CD44, CFAP52, GTF3C1, HCFC1R1, USP42, RETREG3, ESRP2, FAM110B, VPS13A, RALB, ADAM10, CACNG1, JPH2, RALGAPB, WSCD1, ADGRF4, S100A16, RBM22, SCARF1, SLC12A7, ZHX1,
MAP4, PTPRO, FEZ2, ZC2HC1A, ZC3H12D, SCEL, NR1H4, NDUFAF4, QPCT, RASL12, PPP1R13L, ARHGAP44, TRIP4, KAT2B, MROH9, ST6GALNAC4, VCPIP1, NAGA, ZC2HC1C, SLC6A16, MCM2, OCSTAMP, SLC22A2, IGF2BP2-AS1, SNAP29,
DEDD, COA1, CCDC30, DIRC1, LGI3, TMEM171, GBP7, Q9H388, PIP5KL1, SFN, SYT14, KRABD5, SAMSN1, BRWD3, TBPL1, PTBP2, MXD4, SLC35F5, ALPK2, PLPPR5, INPP4A, HACD2, PCDHB4, AP1AR, RESP18,
VWC2, SNX21, RABEPK, SLC36A4, PGAP6, GOLGA2, TMEM161B, TMEM202, CALB2, CLU, ELL3, H2AC19, WDR12, TAPBP, TMEM176A, SMIM15, PLEKHG4, EGFL7, SENP5, PEX2, TBC1D3B, SEMA4A, WEE2, TADA2B, FYB1,
ALKBH8, ILK, SRPK2, KSR1, GLO1, RFC1, DYRK3, ACD, ZDHHC17, MACROH2A2, ERBB4, H2BC1, TNKS2, PKMYT1, CYP3A4, GDF6, ASCL2, SLC4A8, LMTK3, MRTFB, SLC7A7, ELOVL2, DEFB113, PRKRA, SHISA5,
FNDC5, FLT3LG, BRD1, RASL10A, GGTLC3, VXN, CD300A, APOLD1, C8orf82, RPS6KB2, TMEM248, ZNF414, BCCIP, CETN3, KIAA2013, ZBTB7C, TCF12, TARS1, DMPK, PPP2R3C, CBX4, KCNA3, ACTBL2, ATP2A2, UGT1A7,
LY6G5B, TMEM62, CD86, LIMD2, LEPROTL1, NRIP2, SFT2D1, AUP1, EFCAB13, AFF4, NRDE2, EPB41L2, PBK, KDELR2, ARRDC1-AS1, KDM5C, PRDM2, CCDC124, ORC1, BANF1, KLK14, FAM169A, AATF, MUL1, PRPF18,
GRHL2, ODR4, ASTL, MR1, ZNF223, KHDC3L, NUAK2, NPTXR, SULT1C4, TAP2, PRAG1, RIBC1, FXYD7, TACC2, GPR180, E2F1, COX20, DNAH8, GABARAP, SAMD15, EIF3A, SP3, ARPC3, APH1B, NECAP1,
NCOA1, STX17, ZMYM1, CNTD1, TAF5, EMC10, ZDHHC12, NBPF4, SLFN11, DNAJB12, RSRC1, LRRC14, SYCN, RAPGEF1, IST1, PMPCA, MLXIP, INPP5E, TMEM255B, KLHL11, CDC5L, TPD52, AP3B2, MCOLN2, CLECL1,
LRFN3, GTF2H5, IRAK1BP1, MXRA8, WDR64, LMBRD1, PLK2, MAP2K5, CTSE, SFMBT2, FCGR3B, FSTL4, CAPN12, NME6, KCTD4, LIFR, USP10, ZNF449, YDJC, C11orf96, YARS1, TRAPPC9, ATP5MC1, ZDHHC11B, FAM170B,
LRRN1, U2AF1L4, LRRC23, SMG9, SLIRP, TRMT2B, BIRC5, TEAD2, RAB40B, PACS2, CHCHD3, SPHK1, LDHB, MED23, PPP1R10, AKAP6, TMEM120B, BAP1, WDR26, PCNT, ZDHHC18, FPR3, BTD, ST3GAL6, MRPS25,
SMG7, TMEM151A, PLXDC2, TBATA, NOL12, TTYH2, HHIPL1, MARVELD3, LYPLAL1, ZNF146, NT5C2, ZSCAN5B, TULP4, NRGN, PKN2, IGF2BP1, GUCA1B, SFXN5, ARMC9, KRTAP4-2, PP13004, MAP3K4, NUDT3, PEAR1, HNF1B,
DERL3, FRMD4A, PLEKHA1, CDYL2, MAGEC3, SULT4A1, CDC42BPG, RAPGEF4, MCOLN1, PCDH7, KRT80, COG6, ALAS1, TSPAN14, UGDH, RFC2, E9PAM4, SPDYC, SAR1A, ENOX2, SRY, ITPKA, MAGI3, AKIP1, UTY,
DYNC2LI1, CDK5, C2orf66, PIK3CD, BTG3, KRT74, NELFCD, MAPK10, CCR1, MT-ND1, KBTBD3, RAVER1, MEF2D, FAM53A, SUCLA2, MLPH, FANCB, ETV1, VAMP3, TOMM22, ACTRT3, ZNF574, ZNF396, SYT5, SIT1,
HSP90AB1, IFIT2, TRIM50, PAH, EFHD1, RIPPLY3, MYBBP1A, HBA1, ELF1, PRDX1, NLRP4, ARIH2OS, ZNF254, PRR32, FANCA, RAB19, THAP2, KDM4E, GSR, LOC100288332, TLR3, SERPINA5, NKAIN4, PTP4A1, COBLL1,
SLC4A4, DNTTIP2, CES3, PRAP1, GPR137, RCC1, PGRMC1, GPR83, KRT4, PEX13, MAGEC1, NR3C1, PXYLP1, SULT1E1, C1orf56, MTURN, H2BC13, CMC2, IDS, PDLIM3, ERMN, NOX4, P4HA1, NOXRED1, DEFB1,
CNOT4, MPP3, FNIP2, EIF4EBP2, TLL1, YO026, TLR1, TSPAN19, GPR34, FGD4, CACNA1E, SPINK1, ADAMTS4, BSPH1, TP53I13, ZNF235, DOCK8, TRAPPC12, SETBP1, ABRAXAS1, DHDH, ANKZF1, SORCS1, ZNF16, FIS1,
NUCB2, ZSCAN20, AP1S1, OR2A4, GHITM, RPS14, C19orf73, ANKRD36, FAM131B, PARP2, NSMCE3, GABPB1, SH3GLB2, THOC6, PPFIBP2, STRIP1, ADAD1, TMED8, CAVIN4, CCDC51, FAM170A, MRPS16, NKG7, CLIC5, ERN2,
BTN1A1, DNAH11, CHCHD2, ITFG1, CISH, SNAPC4, RSRC2, RAB20, SEMA3G, SNRNP200, INVS, TTPA, P2RY14, DNTTIP1, B4GALT2, DHRS1, RTTN, RAB3C, OTUB2, KRTAP13-3, EPB42, CERS4, XKR6, NOVA1, ITSN2,
COIL, CA9, TAX1BP3, FARP2, H1-2, MYO6, ZNF423, CFAP44, PRR12, FBXO30, TGIF2LY, CKMT1B, CLN8, ZNF717, OAZ2, RNF113B, H3C13, ZNF416, SPG21, ARHGEF38, PIK3R2, MTSS2, ZFP36L2, MASTL, PI16,
TPSG1, KRTAP9-7, EPHA6, KCNG1, C3orf36, UBL7, SLC71A2, C7orf25, ZNF484, ANKRD13C-DT, MSH2, RNF38, LHFPL2, TBL1Y, PMEPA1, ZNF507, MOK, MS4A12, FNDC8, HBZ, GJA10, RPS18, SYNPO, ARAP2, SHISAL1,
CCDC93, CLBA1, DUSP3, GDF2, CFAP263, MRPL3, RIPK1, SLC25A34, RPS2, CORO1A, KIF15, SCAI, NAMPT, BCL2L12, TMEM127, TMSB10, ADCY7, TMEM94, SNRNP40, SRSF3, GRIA3, STRAP, ARHGAP25, DDX3Y, GRHL1,
AQP11, RGS11, CD3G, MAPK14, CREM, PLA2G6, SPOCK2, SDCCAG8, MTPN, HTR6, SLC17A2, GAGE2C, NBPF12, CD63, PCDHGC4, P2RY13, EEF1A2, RAB6B, PIK3R5, ADAMTS10, FBXW2, RALGDS, ZC3H12B, SVOPL, MYNN,
MKKS, RNASEH2A, CDRT15P3, SH3GL2, SEMA6B, JADE2, DHRS12, SMPD2, CAMKV, PLEKHA7, SGK1, AIFM1, B3GAT2, NBPF3, PRLH, ELOVL6, WDR76, TCEA2, MSR1, CIPC, CRYGS, KCNT1, PPP2R5B, PIBF1, SNAPIN,
CHODL, EXPH5, MAP2K3, DNAJC6, KRT72, CYP2C18, GPSM2, TMPRSS12, POU3F4, EP400, PLEKHA5, KIF12, CHCT1, SYNE3, POPDC1, ZNF302, WNT9B, RASEF, NPNT, PLP1, RAB26, DCK, KCNA6, PID1, AIF1L,
ERICH3, RBM15B, CXCL11, GDF10, ANKRD36BP1, REEP2, SLC35G2, HES7, KLHDC10, ADAM19, RETSAT, ASPG, NLE1, TPX2, EPM2AIP1, AOC3, PJVK, ZNF793, CFAP90, BEST4, MYH10, THAP5, HDHD3, DCAF17, TENT5D,
MFSD6, RABGGTB, DEFA4, SUPT7L, APEH, DSCAML1, FAM241A, LRFN4, ZFTRAF1, HES3, RNF123, ITGAM, IDH3A, HOXA1, SRRT, ACVR2A, RAD51AP2, ADGRB3, CYB561A3, FBXW8, CTSS, OLA1, SNRPE, MAFK, PGRMC2,
HDAC8, HOXB4, ERV3-1, SLC1A6, DDX55, FMO1, HECTD1, ENPEP, CNOT8, KIF6, FKBP4, CST6, MRPS11, ARL8A, ZNF138, LRBA, KDELR3, EIF2B3, PCM1, MRRF, CLEC4E, PRPSAP2, ITGA6, TNNI2, TACR2,
TENM3, EDA2R, C21orf140, WASL, EPCAM, DAG1, TCF7L2, NOP2, XYLB, TTLL13, KRT34, RLF, TCEAL1, ILKAP, PNP, HAUS3, H2AC20, SRARP, SCCPDH, C17orf58, NR3C2, CTNNA1, ABCB9, NDUFV2, CBLN1,
KMT5B, WASH4P, ZNF540, ITSN1, TRIM54, C4BPB, DEPP1, LINC03122, PCYOX1L, OR10S1, SRSF4, TFRC, CEP128, HBA2, TEKTL1, OTOP2, FST, FREM2, ZNF786, IL3RA, CDK17, POP1, ZFP64, METTL13, TSPYL4,
VPS33A, SYNGR4, TINAG, RAB5IF, ZNF707, MRPL35, TENT5C, MAP3K8, IL13, PFDN4, ARG2, EIF3L, LYNX1, NPB, CENPT, CDKN2A, SYNPO2L, SLC2A8, CYP21A2, CIMAP1C, KIDINS220, SIRT5, SMAD9, RRS1, KIF1B,
C1orf54, DBN1, JCAD, KBTBD8, CPQ, TMPRSS15, EEF1D, PSMD5, ZBTB18, PRG2, NCAM2, RPS27A, SEC23IP, INSR, GFRA1, CBL, REG3A, CCT4, ANAPC4, ANAPC1, CASD1, NUDT12, Q96NP5, HAPLN3, TTLL10,
LINC02908, PML, PHOSPHO1, GEMIN7, IFIT3, VGLL3, ELANE, PRPF39, TM4SF18, DDX28, SEC61B, METTL26, GP1BA, CCL3, PSMG1, SKA1, RTP4, MYF5, KHNYN, MYL11, ZNF607, CENPC, JARID2, MZF1, ACADS,
UQCC6, RUFY1, DCTPP1, NDUFAF6, GABRG3, KLK1, HNRNPD, RPL28, CDR2L, SCN1B, PPIG, PWWP3B, MAGEE1, POLDIP3, CCN5, ACBD6, SEMA3E, NSUN4, RABL2B, PPP1CC, TMCC3, ALK, ATXN3L, PIGK, ARHGAP40,
WIF1, TMBIM4, SRGAP2, CCL14, CCL13, CFAP97, PF4, ATP6V0E1, RAPSN, RP1-241P17, OSBP2, PFDN1, KLHL40, ZMYM6, H1-6, ELMO3, RXFP4, PPDPFL, NRAS, ZNF581, IMPDH1, GLB1L2, ALG6, SPATA2, AMER1,
ASAP3, WDR33, CHD6, ROPN1L, DNAJC25, H2AC16, PPID, PPP1R13B, HM13, RNF31, SLC30A6, CAV1, TAFA3, POGLUT3, SOST, GPR62, GTF2IRD2, COLGALT1, ATRAID, PPIL1, LOC100288336, COA7, PRDM12, SKOR1, MYEF2,
ZNF695, RNASEL, DPCD, LRP8, TERF2IP, DEFB104B, CXCL13, PKNOX1, TNFRSF25, PSMG2, BANK1, MATCAP1, CEP112, PPM1F, POLR2B, KLHDC3, ZFY, SOX7, ZNF630, SLC1A2, ADIPOR1, FAM168A, SLC35E3, SNRK, RHOBTB2,
FOXRED2, ABHD17A, SNX18, TCF3, CNTRL, TOPAZ1, NPTX2, PDE9A, ZNF154, UNC5CL, PRM3, PLCD4, RDH12, LANCL3, LZTR1, SLC26A2, FBXW4, HINT2, MPHOSPH10, UPK3A, C19orf38, TMEM177, DYRK1A, TREML2, TTC12,
RPE, SHMT2, PRSS16, ELP3, SORBS1, CCDC87, MRPS14, GALNT18, CYTH3, SRPK1, SLCO4C1, TBCEL, KIF1C, SCYL3, NEIL2, FAM227B, ZNF738, SGSM1, CCDC191, CNKSR3, PIF1, MTG1, CDK5RAP3, ADAMDEC1, NASP,
ZNF224, ST3GAL4, CCDC42, CHST15, WNT3A, GPX2, EDEM2, ZNF28, FSTL1, PPP1R8, CELSR1, COG3, SCO2, STK32C, BACE1, ATOH1, PRDM8, GNG2, ARF6, TANGO6, ZNF333, MOB4, CEACAM6, ABCF1, MAP3K15,
MYO15B, DIS3L2, ZNF451, PRSS38, ZDHHC21, UTP15, TJP2, ZNF83, DUSP15, CPE, MGP, AKR1D1, GABRG1, PAK2, SYP, ARIH2, TOB2, TRPC4AP, TIMM21, IGLL1, MUSK, TOM1L2, SERTAD2, NME1, ZNF322,
MIMS2, UPF3B, DUSP23, OS9, ZNF280C, SIK1, UBE2E3, Q6ZP70, MRPL32, ARHGDIB, HBP1, DHX32, CSRNP2, CACNB2, LHX8, RHBDD3, SMIM19, ARFIP2, CFTR, ZNF140, STX16, RHBDL1, PTH2R, EFCAB5, HTATSF1,
MTRF1, RHEBL1, ART3, DHX33, VPS53, ATG2B, PHACTR2, RTL6, TSHZ2, GTF3C3, RASGRF1, GATAD1, RGS18, FCRL4, ADCYAP1, H2AJ, ADAMTS5, ALOXE3, DDX52, CLDN4, POLE, CA13, TAF1C, ANXA9, UNC13D,
IDH3B, CSNK1A1L, ICAM3, KIAA0753, PEBP4, TBX2, PACC1, CRISPLD1, UBE2G1, LRRC15, TMEM176B, TSPAN13, ZNF71, BTBD18, CAPN1, RNF152, CALML5, ALDH16A1, SH3BP5L, PHKA1, CCZ1, TMPRSS2, TXNDC5, CNOT3, RTRAF
